Transcription factor: TEAD3 (TEA domain transcription factor 3)
Species: Homo sapiens
Database: ChEA3 tissue library, osteoblast
Content: genes co-expressed with the factor in samples of this tissue

Co-expressed genes (300):
FBLIM1 TGFB1I1 ZYX VASP SYDE1 BCAR1 SRF PDLIM7 MYL9 POLR3D MIER2 NKIRAS2 DAPK3 ACTN4 CCDC9 PTGES3L-AARSD1 NECTIN2 MAP7D1 PPP1R18 ACTN1 MAGED4 TTYH3 IMPDH1 FOXC2 FAM222B
C19orf73 ADAM19 PRAG1 CNN1 TPM2 ATXN7L3 MAGED4B INPP5A CCDC107 MRTFA MCAM FILIP1L STK40 KLC2 NT5DC2 DBN1 GNA12 MLXIP JPH2 DUSP7 COL18A1 SEPTIN5 IFFO2 PPP1R13L PCDH7
COL4A2 CTPS1 FLT1 CASKIN2 GNA11 AKIRIN1 ST3GAL2 ACTG2 NCOR2 RP11-550F7.1 BGN LIMD2 SEPTIN8 NEXN MAPKAPK2 PMS2P4 AMIGO2 UFSP1 PIGS FZD9 ITM2C DNAJB6 MAGED2 FHL3 LASP1
CCNK GLRA4 STRN4 MARK2 CSPG4P13 UBALD1 LRRC8A ILK EMILIN1 ZNF764 FBXO46 ARHGAP1 SLC35C1 PCDH1 ARL8A ZNF711 ACHE FRMD4A ZCCHC3 AL034550.1 KDELR1 NREP PCGF2 MUS81 TBC1D25
COL4A1 RTL8C CDR2L STK10 RTN2 LYPLA2 TDG GLIS1 BTN2A1 EPHA2 GLI2 KRT7 FBXL22 TOB2P1 TLL1 CSPG4 IGF2BP3 B3GALT6 ZFPM1 REXO1 NPAS4 CCNJL INPP5F SCAF1 CDC42EP1
MB21D2 NACC2 HSPB1 AP2A1 PPP1R12C TMEM161A LMOD1 SYT16 YIF1A SEZ6L2 RAI1 TMEM256-PLSCR3 HTR1B SAMD14 BRD4 BRPF3 PYCR1 CHAC1 ADAMTS12 SLC4A2 MICAL1 PRCC SHB ARF1 AC087650.1
TM6SF1 GORASP2 SLC52A2 NRSN2 KLF16 TIMM44 AP2A2 FAM53A CHSY3 CLUHP4 KLHDC8B P3H4 VSTM5 CACNA1H TGFB1 FOXP4 PCBP4 MGRN1 ZNF408 MFAP2 IGF2BP1 TFE3 DLX2 ST7 CSNK1D
ITGA4 NCK2 WDR1 SERTAD3 EPHX3 ST6GAL2 TEAD2 FBN2 TPM1 ZNF777 ZNF653 TPD52L2 TRAPPC14 GNB2 GNB1 SLC35A2 PMM2 DUX4L26 F2RL2 RP11-578F21.10 INTS15 DKK3 CUEDC1 EMC10 B4GALT3
GPAA1P2 FAM89B MYH10 EHD2 TAGLN TFEB RASA4CP ARSJ NKX6-2 PPP1R14A PLCB3 PDHA1 PHLDA2 REEP6 ADAM23 SLC39A13 ZBED4 DLX1 R3HDM4 ISG20L2 ALOX5AP TGFBR3L GNAI2 SLMAP FAM50B
CLSTN2 PLEKHG2 TGFB2 AC002985.3 ZNF579 ZNF703 FOXS1 DAZAP1 YRDC PRMT2IP RHOC BCL11A SCARF2 SFMBT2 PTMS MAGEL2 GNAO1 STK25 RRAS PFN1 RP11-96L14.7 RP11-329A14.1 NUAK2 BMP1 AFAP1L2
RP3-347M6.1 EBF4 DDA1 FOXL1 MYADM SNAPC2 GP1BB CDX1 CBARP FXR2 CTD-2544L4.1 GMIP FMNL3 PPM1J RP11-359E7.3 TACSTD2 ANKRD34A BOK RP11-350E12.5 POLRMT SPEG MARK4 ATG4D FAR2 YIF1B
CBS DMD ARAP3 VPS37C EVI5L ROGDI SLC25A25 SOX30 SH2D3C RP11-288C17.1 ELOVL1 MMRN1 FOXO3B ARHGDIA AC129492.1 TSPAN14 ACTA2 GOLGA2 RUSF1 GPR63 RP3-497J21.1 ZDHHC18 B3GALT2 PRAF2 FBLL1
